GO term: neural crest cell development
Species: Rattus norvegicus
Database: Gene Ontology annotations
Description: The process aimed at the progression of a neural crest cell over time, from initial commitment of the cell to its specific fate, to the fully functional differentiated cell.
Identifier: GO:0014032
Parent terms: is a stem cell development; part of neural crest cell differentiation
Child terms with annotated genes: neural crest cell migration (45); cardiac neural crest cell development involved in heart development (13)
Aspect: biological process
Evidence codes: IBA biological aspect of ancestor; IEA electronic annotation; ISO sequence orthology; ISS sequence or structural similarity

Genes annotated directly (6):
- Tcof1 (treacle ribosome biogenesis factor 1): involved in, IEA; ISO
- Pdcd6 (programmed cell death 6): involved in, ISS; IEA; ISO
- Kbtbd8 (kelch repeat and BTB domain containing 8): involved in, IEA; ISS; ISO
- Arb2a (ARB2 cotranscriptional regulator A): involved in, ISO
- Snai2 (snail family transcriptional repressor 2): involved in, ISO
- Sox8 (SRY-box transcription factor 8): involved in, IBA

Genes annotated directly: acts upstream of or within, ISO (14):
- Cyp26c1 (cytochrome P450, family 26, subfamily C, polypeptide 1)
- Sox9 (SRY-box transcription factor 9)
- Foxc1 (forkhead box C1)
- Tfap2a (transcription factor AP-2 alpha)
- Mapk1 (mitogen activated protein kinase 1)
- Bmpr1a (bone morphogenetic protein receptor type 1A)
- Mapk3 (mitogen activated protein kinase 3)
- Aldh1a2 (aldehyde dehydrogenase 1 family, member A2)
- Foxc2 (forkhead box C2)
- Rdh10 (retinol dehydrogenase 10)
- Ednra (endothelin receptor type A)
- Cyp26a1 (cytochrome P450, family 26, subfamily a, polypeptide 1)
- Edn1 (endothelin 1)
- Hand2 (heart and neural crest derivatives expressed 2)

Genes annotated directly: involved in, ISS; ISO (4):
- Cdh2 (cadherin 2)
- Klhl12 (kelch-like family member 12)
- Nolc1 (nucleolar and coiled-body phosphoprotein 1)
- Pef1 (penta-EF hand domain containing 1)

Further genes annotated to more specific terms (45):
Acvr1, Ankrd11, Cdc42, Cfl1, Cited2, Coro1c, Dicer1, Edn3, Ednrb, Efnb1, Erbb4, Fgf19, Fn1, Folr1, Gbx2, Gdnf, Gfap, Hes1, Hif1a, Htr2b, Isl1, Jag1, Kitlg, Lama5, Nrp1,
Nrp2, Nrtn, Ovol2, Pax3, Pax6, Phactr4, Phox2b, Pitx2, Radil, Ret, Sema3a, Sema3c, Sema3d, Sema3f, Shh, Smo, Sox10, Tbx1, Twist1, Zeb2
